Set: Coagulation Factors and PAR1/2 Receptors (F2R/F2RL1) in Endometriosis
Species: Homo sapiens
Database: Enrichr library Elsevier Pathway Collection
Set type: genes taking part in a curated pathway
Resource: http://www.transgene.ru/disease-pathways/

Genes (32):
- AKT1 (AKT serine/threonine kinase 1)
- CCL2 (C-C motif chemokine ligand 2)
- CXCL8 (C-X-C motif chemokine ligand 8)
- F10 (coagulation factor X)
- F2 (coagulation factor II, thrombin)
- F2R (coagulation factor II thrombin receptor)
- F2RL1 (F2R like trypsin receptor 1)
- F3 (coagulation factor III, tissue factor)
- F7 (coagulation factor VII)
- FOS (Fos proto-oncogene, AP-1 transcription factor subunit)
- GNA11 (G protein subunit alpha 11)
- GNAQ (G protein subunit alpha q)
- IL6 (interleukin 6)
- ITPR1 (inositol 1,4,5-trisphosphate receptor type 1)
- JUN (Jun proto-oncogene, AP-1 transcription factor subunit)
- MAP2K1 (mitogen-activated protein kinase kinase 1)
- MAP2K2 (mitogen-activated protein kinase kinase 2)
- MAPK1 (mitogen-activated protein kinase 1)
- MAPK3 (mitogen-activated protein kinase 3)
- NFKBIA (NFKB inhibitor alpha)
- PDPK1 (3-phosphoinositide dependent protein kinase 1)
- PLCB1 (phospholipase C beta 1)
- PLCB3 (phospholipase C beta 3)
- PRKCA (protein kinase C alpha)
- PTGS2 (prostaglandin-endoperoxide synthase 2)
- RAF1 (Raf-1 proto-oncogene, serine/threonine kinase)
- RASGRF1 (Ras protein specific guanine nucleotide releasing factor 1)
- RASGRP1 (RAS guanyl releasing protein 1)
- SRC (SRC proto-oncogene, non-receptor tyrosine kinase)
- TNF (tumor necrosis factor)
- TPSAB1 (tryptase alpha/beta 1)
- VEGFA (vascular endothelial growth factor A)
